Organism: Aspergillus nidulans FGSC A4
Source: Gene Ontology annotations
Aspect: biological process
Evidence codes: IBA biological aspect of ancestor; IEA electronic annotation

Genes annotated directly (2):
- ANIA_05753 (alpha-ketoglutarate dehydrogenase subunit KGD4): involved in, IBA; IEA
- kgd1 (alpha-ketoglutarate dehydrogenase KGD1): involved in, IEA

GO term: 2-oxoglutarate metabolic process
The chemical reactions and pathways involving oxoglutarate, the dianion of 2-oxoglutaric acid. It is a key constituent of the TCA cycle and a key intermediate in amino-acid metabolism.
Identifier: GO:0006103
Synonyms: 2-ketoglutarate metabolic process; 2-ketoglutarate metabolism; 2-oxoglutarate metabolism; alpha-ketoglutarate metabolic process; alpha-ketoglutarate metabolism; alpha-oxoglutarate metabolic process
Parent terms: is a dicarboxylic acid metabolic process
